# ubiquitin-ubiquitin ligase activity

Organism: Schizosaccharomyces pombe
Source: Gene Ontology annotations
Aspect: molecular function
Evidence codes: EXP inferred from experiment; IBA biological aspect of ancestor; IEA electronic annotation

Isoenergetic transfer of ubiquitin from one protein to an existing ubiquitin chain via the reaction X-ubiquitin + Y-ubiquitin = Y-ubiquitin-ubiquitin + X, where both the X-ubiquitin and Y-ubiquitin-ubiquitin linkages are thioester bonds between the C-terminal glycine of ubiquitin and a sulfhydryl side group of a cysteine residue.

Genes annotated directly (2):
- ufd2 (ubiquitin-protein ligase E4): enables, IEA; IBA
- pub1 (HECT-type ubiquitin-protein ligase E3 Pub1): enables, EXP PMID:10467003

Identifier: GO:0034450
Synonyms: E4
Parent terms: is a ubiquitin protein ligase activity
